Organism: Mus musculus (genes given as human orthologs)
Source: Harmonizome dataset MPO Gene-Phenotype Associations
Set type: phenotype
Association: gene-phenotype associations from phenotyping studies of knockout mice
Measurement: association by various assays depending on phenotype

Genes (7):
VCAM1, HGS, ENPP2, GTF2IRD1, LHX1, ITGA4, GTF2I

Gene set: dilated allantois
an expansion in the volume of the fetal membrane which contributes to the formation of the umbilical cord and placental blood vessels, as by stretching or distention (Mammalian Phenotype Ontology, MP_0004557)
Link: http://www.informatics.jax.org/searches/Phat.cgi?id=MP:0004557
